Organism: Caenorhabditis elegans
Source: WormBase anatomy annotations

Genes expressed here (5):
- hcp-3 (Histone H3-like centromeric protein hcp-3): uncertain, WBPaper00005281
- hlh-1 (Myoblast determination protein 1 homolog): WBPaper00040986; WBPaper00001358; WBPaper00031983
- hlh-2 (Helix-loop-helix protein hlh-2): WBPaper00002826
- hnd-1 (Hand transcription factor 1): WBPaper00040986 | uncertain, WBPaper00006002
- pal-1 (Homeobox protein pal-1): WBPaper00040986; WBPaper00004499

Genes expressed here: WBPaper00040986 (37):
- aptf-4 (Transcription factor aptf-4)
- attf-2 (AT hook Transcription Factor family)
- B0310.2 (C2H2-type domain-containing protein;Putative zinc finger protein B0310.2)
- C25D7.10 (TPT domain-containing protein)
- ceh-21 (Homeobox protein ceh-21)
- ceh-41 (Homeobox domain-containing protein)
- cwn-1 (Protein Wnt-1)
- die-1 (C2H2-type domain-containing protein)
- eef-1A.1 (Elongation factor 1-alpha)
- egl-27 (Egg-laying defective protein 27;GATA-type domain-containing protein)
- egl-5 (Homeobox protein egl-5)
- F16B12.6 (DUF7747 domain-containing protein)
- his-72 (Histone H3.3 type 2)
- hmg-1.2 (High mobility group protein 1.2)
- lin-13 (Zinc finger protein lin-13)
- lir-2 (C2H2-type domain-containing protein)
- lsy-27 (Zinc finger protein lsy-27)
- mep-1 (MOG interacting and ectopic P-granules protein 1)
- mml-1 (BHLH domain-containing protein;Protein WBSCR14 homolog)
- moe-3 (CCCH-type zinc finger protein moe-3)
- myrf-2 (Myelin regulatory factor homolog 2, N-terminal)
- nfyb-1 (Nuclear transcription factor Y subunit nfyb-1)
- pbrm-1 (Bromo domain-containing protein;HMG box domain-containing protein)
- saeg-2 (Suppressor of activated egl-4 protein 2)
- sdc-2 (Sex determination and dosage compensation protein sdc-2)
- sdz-28 (BTB domain-containing protein)
- sdz-38 (C2H2-type domain-containing protein)
- skr-8 (Skp1-related protein)
- sma-9 (Transcription factor sma-9)
- sup-37 (C2H2-type domain-containing protein)
- swsn-7 (ARID domain-containing protein;SWI/SNF chromatin remodeling complex subunit swsn-7)
- T22C8.3 (C2H2-type domain-containing protein)
- tbx-11 (Putative T-box protein 11)
- tbx-8 (T-box transcription factor tbx-8)
- tbx-9 (T-box transcription factor tbx-9)
- vab-7 (Homeobox protein vab-7)
- ZK185.1 (C2H2-type domain-containing protein;Coiled-coil domain-containing protein 52)

Structure: Capa
embryonic cell
Identifier: WBbt:0006444
Parent terms: is a embryonic cell
